Organism: Homo sapiens
Source: DisGeNET, curated associations
Class: Disease or Syndrome

Associated genes (4):
- ADAMTS13 (ADAM metallopeptidase with thrombospondin type 1 motif 13): score 0.70; CTD, GENOMICS_ENGLAND; 2 papers
- F3 (coagulation factor III, tissue factor): score 0.30; CTD; 1 papers
- TFPI (tissue factor pathway inhibitor): score 0.30; CTD; 1 papers
- THBD (thrombomodulin): score 0.30; CTD; 1 papers

Disease: Purpura, Thrombotic Thrombocytopenic
UMLS: C0034155
